SLC26A9 (Homo sapiens): relations recorded in MSigDB transcription factor motif sets

SLC26A9 has its expression controlled by BACH1; BACH2; ESR1; ETV4; FOXO4; GABPA; GABPB2; GATA1; GATA3; GATA4; HNF1A; ITGAL; JUN; LEF1; LMO2; MECOM; MEF2A; NF1; PCBP1; PITX2; SMAD1; SOX9; SRY; STAT5A; STAT5B.
SLC26A9 has its expression controlled by TBP; TCF3; TCF4; TFAP4; TFCP2; VDR; ZEB1.